cuticle
Homo sapiens, Harmonizome dataset TISSUES Text-mining Tissue Protein Expression Evidence Scores

A layer of more or less solid substance which covers the free surface of an epithelial cell. (BRENDA Tissue and Enzyme Source Ontology, BTO_0001600)

Set type: tissue
Association: protein-tissue associations from automated text-mining of biomedical literature
Measurement: association by text-mining

Genes (56):
S100A3 COPE ALG1 TCN1 DSG4 TCN2 LCMT2 LORICRIN CBLIF TYR TIMELESS AGAP2 IVL RRM1 SHMT1 KRT10 COLQ CDIPT RBP4 SFTPB SMARCA4 SMARCA2 TGM1 CDKN1C MDK
HAND1 KMT2A SERPINB6 MGAM FLG FTL FTH1 FA2H HMGA2 TUBA1A SDF4 HPGDS MKI67 DES DDC CBS LGALS1 DHFR ACP3 RGMB F2 ACTB LAP3 ACTG1 TMEM132D
GLUL ITGA2 CD83 PPIG NT5E ALB
